branchiostegal ray 2
Danio rerio, Alliance of Genome Resources curated wild-type expression

Branchiostegal ray 2 is between rays 1 and 3 and ossifies second.

Identifier: ZFA:0001281
Synonyms: branchiostegal rays 2
Parent terms: is a branchiostegal ray
Aspect: zebrafish anatomy

Genes expressed here (6):
- dlx1a (distal-less homeobox 1a): (Larval:Day 5, RNA in situ) PMID:16534783; (Larval:Day 6, RNA in situ) PMID:16534783
- dlx2a (distal-less homeobox 2a): (Larval:Day 5, RNA in situ) PMID:16534783; (Larval:Day 6, RNA in situ) PMID:16534783
- dlx3b (distal-less homeobox 3b): (Larval:Day 5, RNA in situ) PMID:16534783; (Larval:Days 7-13, RNA in situ) PMID:16534783; 1 more
- dlx4a (distal-less homeobox 4a): (Larval:Day 6, RNA in situ) PMID:16534783; (Larval:Days 7-13, RNA in situ) PMID:16534783; 1 more
- dlx5a (distal-less homeobox 5a): (Larval:Day 6, RNA in situ) PMID:16534783; (Larval:Days 7-13, RNA in situ) PMID:16534783; 1 more
- dlx6a (distal-less homeobox 6a): (Larval:Day 5, RNA in situ) PMID:16534783
